Organism: Drosophila melanogaster
Source: FlyBase signaling pathways

Negative regulators (36):
BobA, Cbl, crb, CycG, Dap160, dx, E(spl)m4-BFM, E(spl)m6-BFM, E(spl)malpha-BFM, Eps-15, fng, H, insb, insv, krz, l(2)gd1, l(2)gl, mir-1, mir-124, mir-8, msn, Ndfip, Nedd4, Nle, numb,
phyl, pigs, shams, spdo, Su(dx), Tom, Traf6, uif, Usp12-46, Uvrag, Xxylt

Core components (12):
aph-1, Delta, kuz, mam, N, Nct, pen-2, Psn, Ser, Su(H), Tace, wry

Positive regulators (47):
- Akap200 (A kinase anchor protein 200)
- amrt (amaretto)
- amx (almondex)
- aspr (asperous)
- baz (bazooka)
- bisc (biscotti)
- dx (deltex)
- E(spl)m2-BFM (Enhancer of split m2, Bearded family member)
- ebi (ebi)
- ed (echinoid)
- Ehbp1 (Eps15 homology domain containing protein-binding protein 1)
- eIF3f1 (eukaryotic translation initiation factor 3 subunit f1)
- eIF3h (eukaryotic translation initiation factor 3 subunit h)
- EndoGI (Endonuclease G inhibitor)
- Fkbp14 (FK506-binding protein 14)
- fng (fringe)
- Gmd (GDP-mannose 4,6-dehydratase)
- hbs (hibris)
- Hipk (Homeodomain interacting protein kinase)
- htk (hat-trick)
- Imp (IGF-II mRNA-binding protein)
- Kul (Kuzbanian-like)
- lqf (liquid facets)
- mask (multiple ankyrin repeats single KH domain)
- mib1 (mind bomb 1)
- mir-1 (mir-1 stem loop)
- mir-125 (mir-125 stem loop)
- mir-279 (mir-279 stem loop)
- mir-305 (mir-305 stem loop)
- mir-996 (mir-996 stem loop)
- mir-ban (bantam)
- Mnr (Membrane-bound Notch regulator)
- mRpL4 (mitochondrial ribosomal protein L4)
- Nak (Numb-associated kinase)
- Ndfip (Nedd4 family interacting protein)
- neur (neuralized)
- Nle (Notchless)
- O-fut1 (O-fucosyltransferase 1)
- rumi (rumi)
- Sirt1 (Sirtuin 1)
- sno (strawberry notch)
- spdo (sanpodo)
- Tsp26A (Tetraspanin 26A)
- Tsp3A (Tetraspanin 3A)
- Tsp86D (Tetraspanin 86D)
- Usp10 (Ubiquitin specific protease 10)
- wap (wings apart)

Pathway: Notch signaling pathway (NTCH)
Identifier: FBgg0001068
Child terms with annotated genes: Negative regulators of notch signaling pathway (NTCH-N) (36); Notch signaling pathway core components (NTCH-C) (12); Positive regulators of notch signaling pathway (NTCH-P) (47)
